Organism: Bos taurus
Source: Gene Ontology annotations
Aspect: molecular function
Evidence codes: IEA electronic annotation

Genes annotated directly (1):
- MTHFS (methenyltetrahydrofolate synthetase): enables, IEA

GO term: 5-formyltetrahydrofolate cyclo-ligase activity
Catalysis of the reaction: 5-formyltetrahydrofolate + ATP = 5,10-methenyltetrahydrofolate + ADP + H+ + phosphate.
Identifier: GO:0030272
Parent terms: is a cyclo-ligase activity
